Gene set: Cdc15 Fes CIP4
Species: Homo sapiens
Database: Enrichr library Pfam InterPro Domains
Set type: genes whose proteins contain a domain or belong to a family
Resource: ftp://ftp.ebi.ac.uk/pub/databases/interpro/

Genes (20):
FCHO1, ARHGAP4, PACSIN1, FER, PSTPIP1, FES, PACSIN3, TRIP10, IPR001060, SRGAP3, FCHSD1, PSTPIP2, SRGAP1, PACSIN2, SRGAP2, GAS7, NOSTRIN, FNBP1L, FCHSD2, FNBP1
